LYPD5 (Homo sapiens): relations recorded in curated interaction databases

LYPD5 interacts with ATP2B2 (BioGRID) [PMID 33961781]; BET1 (IntAct/BioGRID) [PMID 32296183]; CDC45 (BioGRID) [PMID 33961781]; CLSTN1 (IntAct/BioGRID) [PMID 28514442]; EHHADH (IntAct/BioGRID) [PMID 32296183]; ERG28 (IntAct/BioGRID) [PMID 32296183]; ERMP1 (IntAct/BioGRID) [PMID 32296183]; IFITM3 (IntAct/BioGRID) [PMID 32296183]; METTL9 (BioGRID) [PMID 33961781]; NINJ2 (IntAct/BioGRID) [PMID 32296183]; PLPPR2 (IntAct/BioGRID) [PMID 32296183]; TSPO (IntAct/BioGRID) [PMID 32296183]; TUBA8 (BioGRID) [PMID 32296183].